Gene list: regulation of tight junction assembly
Species: Homo sapiens
Database: Harmonizome dataset GO Biological Process Annotations
Description: Any process that modulates the frequency, rate or extent of tight junction assembly. (Gene Ontology, GO_2000810)
Link: http://amigo.geneontology.org/amigo/term/GO:2000810
Set type: biological process
Association: gene-biological process associations from curated gene annotations
Measurement: association by literature curation

Genes (9):
- FZD5 (frizzled class receptor 5)
- GJA1 (gap junction protein alpha 1)
- MYO1C (myosin IC)
- NEDD4L (NEDD4 like E3 ubiquitin protein ligase)
- PKP2 (plakophilin 2)
- PRKACA (protein kinase cAMP-activated catalytic subunit alpha)
- PRKCH (protein kinase C eta)
- SNAI1 (snail family transcriptional repressor 1)
- SNAI2 (snail family transcriptional repressor 2)
